Deafness autosomal recessive 51
Homo sapiens, Enrichr library Rare Diseases AutoRIF Gene Lists

Set type: genes associated with a disease
Resource: https://amp.pharm.mssm.edu/geneshot/

Genes (35):
ABR, CABP2, CDH23, CIB2, CLRN1, COIL, COL4A3, COL4A4, COL4A5, EPM2A, GAL, GJB2, GJB3, GJB6, ILDR1, INS, LCA5, LHFPL5, LRTOMT, MYH9, MYO7A, OCA2, ORM1, PJVK, RAB33A,
S100A1, S100A6, SLC19A2, SLC26A4, SLC45A2, TMC1, TMIE, USH1C, USH2A, WFS1
